# L-arginine import across plasma membrane (GO:0097638)

Organism: Homo sapiens
Source: miEAA, GO Annotations indirect mature

microRNAs (174):
hsa-miR-29b-2-5p, hsa-miR-654-5p, hsa-miR-4283, hsa-miR-3144-5p, hsa-miR-335-5p, hsa-miR-212-5p, hsa-miR-3919, hsa-miR-1307-3p, hsa-miR-4435, hsa-miR-8072, hsa-miR-410-3p, hsa-miR-16-5p, hsa-miR-7849-3p, hsa-miR-4689, hsa-miR-1587, hsa-miR-6079, hsa-miR-3680-3p, hsa-miR-3659, hsa-miR-513a-5p, hsa-miR-657, hsa-miR-330-5p, hsa-miR-4700-5p, hsa-miR-4492, hsa-miR-26b-5p, hsa-miR-124-5p,
hsa-miR-24-3p, hsa-miR-3189-3p, hsa-miR-615-3p, hsa-miR-6870-5p, hsa-miR-181c-5p, hsa-miR-3148, hsa-miR-191-5p, hsa-miR-5680, hsa-miR-625-5p, hsa-miR-3150b-3p, hsa-miR-6777-5p, hsa-miR-4537, hsa-miR-4756-3p, hsa-miR-514a-5p, hsa-miR-652-3p, hsa-miR-598-3p, hsa-miR-637, hsa-miR-2467-3p, hsa-miR-6889-5p, hsa-miR-939-5p, hsa-miR-4706, hsa-miR-452-3p, hsa-miR-6770-3p, hsa-miR-4758-5p, hsa-miR-1206,
hsa-miR-3616-3p, hsa-miR-6756-5p, hsa-miR-181a-5p, hsa-miR-4476, hsa-miR-3960, hsa-miR-574-5p, hsa-miR-4802-3p, hsa-miR-6866-3p, hsa-miR-4446-5p, hsa-miR-8089, hsa-miR-4656, hsa-miR-6726-5p, hsa-miR-6787-5p, hsa-miR-4784, hsa-miR-32-5p, hsa-miR-8081, hsa-miR-4655-5p, hsa-miR-6785-5p, hsa-miR-1238-5p, hsa-miR-6825-5p, hsa-miR-205-5p, hsa-miR-6883-5p, hsa-miR-651-3p, hsa-miR-125b-5p, hsa-miR-3120-3p,
hsa-miR-4749-5p, hsa-miR-4255, hsa-miR-181d-3p, hsa-miR-4731-5p, hsa-miR-6766-5p, hsa-miR-541-3p, hsa-miR-4498, hsa-miR-4694-3p, hsa-miR-181d-5p, hsa-miR-122-5p, hsa-miR-4728-5p, hsa-miR-4675, hsa-miR-4741, hsa-miR-5698, hsa-miR-3678-3p, hsa-miR-4730, hsa-miR-4666b, hsa-miR-5011-3p, hsa-miR-9-5p, hsa-miR-4489, hsa-miR-6790-5p, hsa-miR-4723-5p, hsa-miR-1908-5p, hsa-miR-192-5p, hsa-miR-4665-5p,
hsa-miR-3117-3p, hsa-miR-92a-3p, hsa-miR-26a-5p, hsa-miR-3668, hsa-miR-185-3p, hsa-miR-5591-5p, hsa-miR-551b-5p, hsa-miR-7160-3p, hsa-miR-375-3p, hsa-miR-4300, hsa-miR-499a-3p, hsa-miR-5008-5p, hsa-miR-3158-5p, hsa-miR-124-3p, hsa-miR-6828-5p, hsa-miR-3124-3p, hsa-miR-4467, hsa-miR-671-5p, hsa-miR-1205, hsa-miR-181b-5p, hsa-miR-6784-5p, hsa-miR-149-3p, hsa-miR-423-5p, hsa-miR-328-3p, hsa-miR-1251-3p,
hsa-miR-5589-3p, hsa-miR-4658, hsa-miR-1275, hsa-miR-4667-5p, hsa-miR-6829-5p, hsa-miR-326, hsa-miR-6804-5p, hsa-miR-6851-3p, hsa-miR-920, hsa-miR-762, hsa-miR-4786-3p, hsa-miR-5010-5p, hsa-miR-3665, hsa-miR-7155-5p, hsa-miR-5006-3p, hsa-miR-155-5p, hsa-miR-6858-5p, hsa-miR-4525, hsa-miR-4717-3p, hsa-miR-582-5p, hsa-miR-651-5p, hsa-miR-7852-3p, hsa-miR-4680-5p, hsa-miR-6790-3p, hsa-miR-1343-5p,
hsa-miR-30c-2-3p, hsa-miR-3620-5p, hsa-miR-7111-5p, hsa-miR-5693, hsa-miR-27b-3p, hsa-miR-4755-5p, hsa-miR-3916, hsa-miR-663a, hsa-miR-27a-3p, hsa-miR-3194-5p, hsa-miR-6853-3p, hsa-miR-144-3p, hsa-miR-3978, hsa-miR-3688-3p, hsa-miR-188-5p, hsa-miR-6876-5p, hsa-miR-5007-3p, hsa-miR-101-3p, hsa-miR-3677-5p, hsa-miR-1260b, hsa-miR-6739-3p, hsa-miR-92b-3p, hsa-miR-545-5p, hsa-miR-5001-5p
